Set: SR
Species: Homo sapiens
Database: Harmonizome dataset Klijn et al., Nat. Biotechnol., 2015 Cell Line Gene Expression Profiles
Set type: cell line
Association: gene-cell line associations by differential expression of gene across cell lines
Measurement: gene expression by RNA-seq

High expression (1397):
JAK3, ESYT2, SEC31B, MYO1G, STRIP2, PHF11, ACAP1, ZBTB46, ZFYVE28, FEM1C, NDST2, SOCS1, PRPF40A, CENPC, TMEM260, SYTL3, LINS1, LOC100294362, NOD1, ZBED6, RNF213, CENPK, PGS1, BLTP3B, PJA2,
LMNB1, SIPA1L1, TARS3, LINC01588, NME9, CASP4, ARAP2, TCAF2, ARL6IP6, NPHP4, ERCC6L2, CCDC125, FAM161B, RORA, SH2D2A, TPK1, PFKFB3, LOC100652894, SLC15A4, INTS10, CYBC1, NIBAN1, PDE4DIP, KATNBL1, HERC2P10,
CD274, UBE2Q2P1, UHRF2, GALM, ZNF638-IT1, WBP11P1, MAST4, VPS8, SOCS3, IRF5, BLTP1, RAD50, BATF3, FER, GPR68, TNKS2, ENKUR, JUNB, SLC19A2, ADAM19, TCERG1, SLC26A4, FBXL17, MTMR7, FIGNL1,
CMTR1, SBNO2, SREK1, SLC25A12, RBM5-AS1, ATF3, ZNRF1, H6PD, BBS9, CBLB, SNORA9, SNORD67, WDFY3, NADSYN1, ERI1, BMAL1, MIR590, RBM44, DICER1, ZGRF1, INTU, CSF1R, ANKHD1, RPP30, SYN1,
PSTPIP1, LTB4R2, ANKHD1-EIF4EBP3, LARS2, WDR41, ALPK1, FBXO38, MAPK11, EBF4, PSMD6-AS2, RALGDS, DISC1, UBQLN2, PPP4R1L, STARD4-AS1, ZNF182, KDM4C, CTDP1, HSD17B7, CLK4, CHRD, IFI16, C1RL-AS1, KIF5A, RPL23AP64,
DPY19L1, ZNF292, XRRA1, PSD4, ARMH4, AUH, ZKSCAN1, MIR4258, ATAD5, SAMD10, FRMD4B, FRAS1, GOLGA6L5P, SYT11, TMCO6, MACROD2, LOC100133331, SNORD80, LOC100134822, PCNX1, CRADD, ARHGAP11B, RGS14, KIRREL2, PRMT2,
C20orf204, PHYKPL, USP32, CPAP, TLR1, XRN1, SMYD2, CREB1, RANBP6, TLR6, LOC100505951, SIPA1, ZNF460, FABP5, NBPF3, KNL1, TLE3, SURF4, TENT2, BDP1, NSD1, LOC100505870, CHSY1, TDP1, ZSCAN25,
ZC3H11A, CCDC134, PLAGL1, SNORA48, PARP4, VPS13C, STAMBPL1, GK, TIMP1, LOC653160, RAPGEF6, TRIM38, SNORD56, LOC100505716, STAT3, FAM135A, ARID4A, RPL41, NARF-IT1, CEP120, DNAH17, TRIM46, TP53BP1, CSRNP1, HIVEP2,
ABHD18, DEPDC1B, CEP68, MYSM1, ZNF395, ABHD17C, ZSCAN30, FLOT2, JMY, CENPE, PPWD1, RASA2, SNORD47, TSNAX-DISC1, PRRC2C, RASL11A, KDSR, SNORD96A, SFXN1, KDM7A, SPDYE1, STARD13, STON1-GTF2A1L, APBB3, SEPTIN7P2,
MTR, BRD8, DYNC2I1, FYCO1, MIR548AA1, F12, CSGALNACT2, MIR548D1, PRPF39, PDGFA, PIF1, MIR324, NMI, GIGYF1, NRCAM, STON1, HDAC4, FAM107B, TEX19, RBP5, ADCY7, MB21D2, HAUS4, STOM, BHLHE40,
FURIN, MIR4517, GPATCH2L, HERC5, FAN1, NFIL3, HDAC3, OSBPL6, HNRNPH1, SF3B1, RHEBL1, MIR1254-1, SNORA5B, TPR, PTPRE, CCSER2, NBPF14, IKZF4, ZNF655, KIF21B, PPP1R10, ZC3HAV1L, SNORD31, LINC00933, TIAM1,
PAXIP1-AS2, TMEM161B, ANKRD36BP1, CABIN1, C9orf72, SPRED3, PITPNM1, DCAF8, SNORD44, VAMP4, ELK4, STING1, ASPM, PPM1N, ITGAX, VPS33B, MYBPC2, CFAP96, AASDH, KSR1, MC1R, PHOSPHO2, USP12, LTN1, LINC01347,
SP140, SNORA18, MYOM1, SNORD79, SNORD14A, FGF11, PHKA1, DNAJC24, CIDEB, ELL2, ATG2B, KLHL12, TRIM66, GBP2, SNORD22, SNHG15, FBXL3, SMAD5, USP45, LIMD1-AS1, CBY3, MIER3, TRIM52, DNAJB14, OCLM,
ABCA1, C4orf36, ARID5A, LNPEP, EML3, TRERF1, UMAD1, SMIM30, OTULIN, LIMD1, RPA2, RBAK-RBAKDN, CIMAP1B, FBXW11, HMGN3, NR3C1, SMG1P3, LRCH3, PDE4D, PRP4K, SLC25A46, NUF2, HIPK2, PAXIP1, NIM1K,
BRCA2, LINC00174, LOC100130691, LOC644794, IFITM1, SRSF6, CLK2, FBXL4, MIR4707, SFI1, PRXL2C, BCL3, VPS16, LOC441124, ARHGEF6, CEP112, DNAJC6, NREP, SS18, LOC399491, TBC1D3, POT1, UFL1, SNHG33, LCOR,
USP43, IQUB, HIBCH, ZFC3H1, QSOX2, PCNX4, N4BP2L1, ANKRA2, NKTR, IL6R, DCP2, YTHDC1, UBE2D3, DCP1A, SELPLG, ZSWIM6, AGAP2, CACNA2D2, FNIP2, SNORD95, LOC100506114, ZBTB40, IRAG1, MED23, MCUB,
CARS1, AGTPBP1, LTB4R, SDHAP3, RBM5, PMS2P3, PTEN, TTC8, DHRS12, GYG1, ACIN1, UHMK1, SERPINB8, IL1RAP, GNAL, UBXN2B, PLGRKT, LOC729737, THRAP3, KCNAB2, SLC30A7, BRD10, IGIP, IDH3B, ZBTB32,
PTPRCAP, POC1B, DENND2D, RAD17, RAB27A, KIF20B, WSB1, SNORD45A, TBX19, SNORD76, KIF14, EXOG, NIT1, CDC14B, PCED1A, RBAK, ZNF280C, MTMR6, MR1, IL4R, TAS2R5, CSNK1A1, ZMYND12, LOC100506499, DDX17,
ZNF862, POLR2A, SQOR, EXOC4, THSD1P1, MAN2A1, RUFY1, SLC2A3, LOC100289230, TAP1, SNORD103B, DMTF1, NBPF11, NFATC2IP, POLK, MSH3, WDR19, CHD1, SNORD97, SNORD69, ACTR3C, PPIEL, NDUFS4, TTBK2, LOC440434,
CD47, CHKB, NEIL1, RBFOX3, OGA, CNOT8, PIK3AP1, HNRNPDL, EBLN2, RUNX2, SNORD45B, CAMSAP1, TTLL11, RPS23, DDIT4, RNF169, ATP2B4, INTS6L, IRF2, SCYL3, CFAP69, PCSK4, N4BP2L2-IT2, ENOSF1, METTL15,
TSSK3, PMAIP1, LEPR, PLCB2, MCF2L2, LINC03124, ATL3, RFTN1, AP2B1, FAM234A, TANC1, PARP9, FAM193B, SMYD3, LOC100130428, ID2, ZMYM6, LOC100287049, DIXDC1, ICAM3, CDRT4, ZNF25, HACE1, DDX23, SNORA40,
MCL1, LOC100129924, ANKRD10-IT1, LAT2, MTHFS, MEI1, TFR2, ARHGAP30, CHST11, RYBP, PRR14, PURA, GALNT2, FBN1, KIF20A, USP24, ZNF275, EXOC2, NBPF10, CLU, TVP23C-CDRT4, PROB1, RINL, AZIN2, SAMD9L,
FMNL1, RBM22, CCDC181, SNORD26, CCNDBP1, KRIT1, CLK1, SCAF11, USP30-AS1, LOC100288069, CCDC17, CEP135, WDFY2, SFT2D2, CEP350, G2E3, SKIC3, POLE2, PNISR, CLTRN, MXD1, TMEM168, SMCO4, EZH2, RADX,
ATL1, DTL, LOC389765, SNORD54, SP110, KHDC4, ERAP1, BCL6, COL4A3, ERO1A, TANC2, LOC100507306, SRI, ST20-MTHFS, SNORD19B, KCNIP2-AS1, ZCCHC8, ZNF714, SEC24B-AS1, PTPRA, ZNF264, NOM1, LRRC61, HNRNPR, KCTD3,
NODAL, ICMT, PGGT1B, CBL, HECA, WDR59, RBM12B-AS1, CLDN20, PSMB8-AS1, TAF7, PPP1R12A, CLSTN3, ALAS1, SNORD43, SMC5, NAMPT, SFXN5, WDR54, LOC100288778, CDS2, MAP3K12, AP3B1, ZDBF2, GNRH1, FAM229A,
SNORD119, RAD52, CBLN3, STAT5B, ZNF800, TBCA, RACK1, SLC25A36, TUBE1, PRDM12, SMARCAD1, PPOX, PTPN2, CDC42SE1, DYNLT2, B2M, ZFAND5, TENT5C, SNORD45C, MIR1304, KIAA1586, SEMA3F-AS1, OXSR1, NSL1, RAB3GAP2,
PRDM1, NUP205, PNMA2, MPPE1, PIGB, HMBOX1, CREBZF, CD99, SNORD29, RHPN1, SNORD103A, UAP1, AHCYL2, HAUS3, CLEC16A, SNORA53, DLGAP5, METTL17, ZNF815P, CYP3A7, LHX4-AS1, KCNIP2, RPS15AP10, PHIP, GLIDR,
TVP23C, CCDC82, CEMIP, METTL25B, CASS4, DOK3, LOC100507460, RAP2A, TIAL1, ETV7, MIR641, SNORD28, AHI1, ZNF621, SNORD27, EDEM1, RNF32, CCDC150, CDK13, BRWD3, SAMD12, NLGN2, AZI2, TMTC4, QTGAL,
HCG27, IL15, MIR1248, TNFRSF6B, JAK2, ANKRD36, DPY19L1P1, KMT2E, TGFBR3L, INO80D, DNAJC9-AS1, SNORA81, NFKB1, NUP210, ANKZF1, RASSF5, ING3, BBS7, NARF, ABCD4, MXD3, REM2, LOC100506458, TMEM35B, LINC01061,
PPFIBP1, ZNF236, TRAPPC1, CCNT1, PERM1, SNORD59A, KBTBD2, SNORD10, NBPF15, KMT5A, TMOD1, TAF9, CCDC146, AGO4, STARD9, POM121C, LINC00265, WEE2-AS1, PARP3, RFXAP, SNORD98, SLC4A7, NOTCH1, RFX3, GGN,
DYRK3, COX10, LOC100128908, RAC2, DTX3L, BLOC1S6, KIAA0825, PARGP1, CFAP210, NPIPB4, TYW5, FLOT1, ALOX12B, GLIS3, TRIM22, HERPUD2, IKBKB, SNORD63, FMNL2, LPXN, GNG10, MDFIC, MTERF4, ZNF438, CHKB-CPT1B,
ETV6, CAMLG, GORAB, RTEL1-TNFRSF6B, HNRNPC, LOC100506486, TSSK4, CCNT2, FCRLB, AKAP7, ZNF767P, WDR36, FBXL8, TSTD3P, DHX29, SAMD4A, DENND4B, LRRFIP1, DNAJC25-GNG10, FNBP4, MAK, TREX2, MCMBP, SH2B1, SKA1,
C1GALT1, BGLAP, JAK1, ZBTB25, DYNC1H1, STAG3L3, LOC100653137, TAB2, SOS2, STX12, MTHFD2, LOC646214, ZCCHC9, IFITM2, SLF1, MAP3K3, MARCHF6, TTC21A, ALG10B, CDK6, KIF15, EPAS1, SPACDR, HARS2, BMS1P4,
PTPN7, SNORD78, MIR1178, POFUT4, SGMS2, TRADD, SMIM3, KCTD14, CAMK2D, CDH23, CPLANE1, NPHP1, SNHG5, IL15RA, SRFBP1, PCNX2, TJP2, TBC1D32, USP48, MAML1, SNORD59B, COMMD10, TMPRSS6, AP1G2, GLUD1,
LARP1, BIRC6, RBM43, SMKR1, FHIP2A, KDM7A-DT, MYB, HCST, LOC100129104, NLRX1, ARID3C, MARCHF1, NAPSA, SLC35A1, CYFIP2, NCOA1, TNIP2, LUC7L2, C3orf49, SEC24B, ZBTB35, LOC400927, MIR647, INSRR, ATG16L2,
SLC2A9, DGKA, TEAD3, DENND6B, LINC01000, EID2B, KDM3B, AMPD3, QTMAN, CARD8, OGT, SAP25, MED13L, RAD51-AS1, POLD1, RASSF4, AFF4, HLA-J, WRN, RNF144A, SNORD35B, TAS2R68P, CASD1, INSIG1, FOSL2,
MKNK1-AS1, OSGEP, FLVCR1, TRA2A, SEPTIN1, FERMT3, XRN2, ADAMTSL4, ATG10, CCZ1B, NTPCR, LMLN, DPYD, LPCAT3, SNORA29, TTLL13, MKLN1, MIR3153, ACVR2B, SNORD49A, SETDB2, SNORD81, SNORD110, IL12RB2, GPBP1,
ZNF484, SNORD77, ITPR2, LOC644961, ROM1, UBA7, LOC654841, CARD19, LARP4B, MIR186, CLDND2, DCTD, CEP152, CDH24, PXYLP1, SLC9B2, N4BP2L2, AGGF1, C14orf119, MARCHF7, ZNF273, CHAD, MAPKAPK2, ATXN7, LOC100132272,
LOC100506674, ARIH1, ZNF654, STBD1, SIPA1L2, MLKL, GSEC, SLC49A3, ATF2, HMGN3-AS1, SNORD5, TSPYL4, MIR4657, MIR4793, PMS2CL, SLC30A4, ANKRD17, GAB3, WNT3, RIMKLA, FAS, RBM27, MRPL42P5, INTS2, POC5,
LOC100129148, ZNF562, BRAF, PIN4P1, SNORD50B, TNFRSF18, LPCAT4, KMT2E-AS1, PGAP1, EML6, ZSCAN29, RIMOC1, ARHGEF10, SLF2, HELB, TNPO3, PAM, PKDREJ, SRRM2, RSRP1, RRAGC, RRM2, TSNAXIP1, USP21, NCBP3,
RICTOR, PARP8, DUBR, ZKSCAN8, DLEU2L, TUBGCP3, SAMTOR, NR2C2, MIR4742, GPSM3, PRDM4, LOC100093631, AHSA2P, SNORD89, CIT, FBXO33, C16orf46, HAUS5, EXOC1, LRSAM1, APPL1, CEP57L1, LINC01023, GTF2I, PEX1,
TMEM67, TRAF3IP2-AS1, ANKAR, HDAC10, VPS41, TRIP12, ANP32E, HMGA1P8, HPF1, CIRBP-AS1, VPS13A, SNORD19, ODF2L, TNFRSF13C, PRKAR1B, HUWE1, ZNF282, CTC1, LOC100130705, SYNE3, UBA6, GLCCI1, TNFSF12, PGPEP1, TYMS,
SNORA67, SLC35B4, MAPK12, CEP44, PLOD2, CPLX1, DPY19L2P2, DDX59, APOBEC2, UNC5CL, MBP, SPG11, LYN, TTC39B, SUSD6, NICN1, BRSK1, MIAT, HNRNPA2B1, PPP1R21, BCAN, LEPROT, ESPL1, GXYLT2, TMEM225B,
SLC35D1, TOP3A, FAM47E-STBD1, TUBB3, NISCH, TIGD4, PCDH12, SNORD2, IFT74, SLC25A18, SIN3A, MAN1B1-DT, TEX22, TIA1, FAM133B, SNORD58A, SLC13A4, PMS2P2, APAF1, SGO2, ACSL4, NATD1, TAF1D, SNORA6, ETV3L,
CCDC92, WDR26, ALDH8A1, JOSD1, RAD54L2, FAHD2B, FGD3, PLK4, MALINC1, SAP30L-AS1, GJA9, TTC38, RBM12B, CD74, RGS2, GTF2A1, LINC00115, PPP1R35, SRSF2, SNORD48, AGAP5, VGF, SNORD20, TMPPE, THSD1,
APOBEC3C, NUFIP2, KDM3A, RHBDD1, PAQR8, ETAA1, LTBP1, ATP11B, LOC390806, SLC7A5P2, TMEM209, SNORD102, SCARNA15, CDC27, TRMT1L, PLEKHN1, MSS51, TLE6, LOC100132356, UCN, RBM33, NAAA, NEK11, ATAT1, ANKRD37,
LINC02210, CEP128, GSDMD, AGBL2, FAM78A, NEIL3, LEMD3, LOC100506023, CCDC74A, GIGYF2, RIF1, FAF2, TRIP10, TRIM14, NRP2, DCAF13P3, EHBP1L1, MSH4, PRECSIT, UBA6-DT, IVNS1ABP, TMEM107, SNORD57, UBE2E1, ASXL1,
RYR3, PRKAR2B, KLF11, LOC283588, ZBTB37, GLDC, GPR155, AKAP6, KIF2A, LIMK2, ARNT, SPARCL1, MDM4, RSRC2, CHD8, MFHAS1, PIKFYVE, EPM2AIP1, VPS37A, NRIP2, UBAP1L, MLANA, S100A10, HDIP1, TMEM65,
PHF19, DDX41, SLC71A1, PPP1R3B, TPI1, CPT1B, AVL9, STAT2, IGFALS, BIRC3, NSUN5P2, STX16-NPEPL1, LRIG2, LRRC34, FAM219B, MSANTD2, ZNRF2P1, CCDC136, SNX1, PRKCE, PKD1L1, ALG1L2, SNORA8, SNORD84, DEF6,
PPP6R3, RAB2B, ZNF22, KIF11, LOC391322, PHF10, RNF146, UVSSA, MKNK1, NSUN5P1, NPIPA2, PPIL3, MAP3K8, CPPED1, SNHG28, LSM11, SARNP, SCARNA17, MAT2B, PTPN13, ENPP1, LOC100288637, GRK2, ASH1L-AS1, LOC284837,
SAXO4, MIR630, F8, ARMC10, TAS2R19, SUGP2, PLEKHA8, NBPF12, BTF3, TNS3, ARGLU1, LOC150776, KIF2C, SMG7-AS1, INTS6-AS1, GRIN3B, SREK1IP1, SNORA65, TCEA2, SNORA21, CCDC28A, KIF3A, MIR1279, LRIF1, DUT,
PGK1, YY1AP1, AKIRIN1, SLC4A5, NBEAL2, SNTB2, AK4, LTK, GPHRA, ASCC3, MBOAT1, SIKE1, ZNF117, SACM1L, CELSR3, STAT4, N4BP2, ROBO3, SLC39A8, CMA1, CATSPER3, ATXN2L, DGKE, PRPF38B, MYD88,
STX16, APOL3, KLHDC9, ANGEL2, CCNL1, SLC36A4, MOB3A, SNORD74, PRO0611, TAS2R14, BIRC2, SEPTIN7, PDS5B, EOGT, WDR27, DNA2, HSPA12B, FBXL20, SP3, ZNF248, LARS1, LOC100132287, LY6G5B, PARP1, LEAP2,
NBPF1, CELA2B, LIX1L, UHRF1, KLHL3, GRIN3A, LINC00997, P4HTM, KCP, CDK2, BCAT1, AURKC, DCAF5, MAT2A, H2AZ1, GGT1, YIPF5, PMS2, FLVCR1-DT, TEC, PCM1, TRRAP, LOC100129917, VPS13A-AS1, ZNF224,
MTRF1, F2R, KIFAP3, GNAI2, STAT1, C8G, PHF21A, CYP27B1, CENATAC, BMP8A, ABCA17P, CNOT6, ALOX12, LINC00652, ZNF546, PPIP5K2, TACC1, NEAT1, LOC100653061, DDX6, PNPLA8, GSAP, ZNF22-AS1, GP6, POLI,
LRP2BP, MT-TS2, SRSF5, SEPSECS, FBXO5, MAN2A2, TIFA, ACMSD, ZNF619, GHRLOS, CD72, ATP8B3, LGALS8-AS1, SPATA13, SLC10A7, ANKRD50, MIR3916, LOC100131655, RBMS1, SLC38A5, WAS, LOC729603

Low expression (224):
CTNNBIP1 TMEM97 RSPH9 ATPAF1 TOMM34 CDKL5 ZNF573 TSC22D1 SYCP3 ZNF525 GGA2 ZNF823 BCR ZNF235 ZNF616 GNPTAB CHPT1 TIMM8B LOC374443 SQLE CABLES1 ATP8B5P SLC2A8 TBCEL WHAMMP1
ZNF845 RABGAP1L ZNF813 SNN BCL2L11 ZNF28 SLC15A3 BCL7A GPRASP3 DHCR24 SLC43A2 ENTPD7 AZIN1 ZNF761 SH3KBP1 MOCS3 ZFP14 TBC1D1 GPX4 KLF3 GAREM2 ZNF140 NSF LOC286190 ZNF765
NUAK2 PDK2 GCFC2 VPS37B ORMDL3 ZNF468 ZNF816-ZNF321P MPV17L2 ZNF611 RPP21 GNPNAT1 ZNF10 NEK6 SYS1 ZNF440 TBKBP1 FOXK2 SORD ZNF385A ZNF320 SORBS3 MFSD2A RALGPS2 PIGT ZFP36L2
ANKEF1 SUGT1P3 POLR2K SWAP70 OSER1 DNMT3A RNF114 EEIG1 ZNF551 LSS SURF2 ARFGEF2 DLG5-AS1 COTL1 SERPINB6 ACOT8 ABHD6 TRIM39-RPP21 DDX27 NLK PEDS1 ZNF808 DCAF13 RRP7A GOSR2
ZNF177 ADNP ZNF321P NCOA3 OSER1-DT EMP2 SNX11 TMEM132A CKAP4 PDLIM2 LOC100129034 ARMCX5 NECAB3 LRRC59 LRP6 ZNF83 IGSF3 ZNF841 EARS2 KLB NAA10 CYB5A PACSIN3 DHCR7 SLC36A1
PFKFB2 MRPS15 OPHN1 ZNF268 IQSEC2 SNX21 LACTB2 CASKIN2 UXS1 PCYT2 BFSP1 HIP1R SNF8 MIEN1 UNC13B SHANK3 STAU1 CNNM2 ZNF283 FAM20B ZNF595 STAG2 SLC35H1 PTK2 CPOX
BDH1 KAZN DNTTIP1 GAS6 RHOBTB1 DAG1 WWC3 ZNF649 WDR77 ZBTB10 YWHAB POMGNT2 MRPS18A SPHAR HM13 RDH10 KCNJ5-AS1 ZNF69 ZNF443 SMAD7 ZNF559-ZNF177 GUSBP1 MYADML2 ZNF559 TEX2
LDAF1 DPM1 RAG2 AFAP1-AS1 FCHO2 PTPRF ZNF404 GOT2 USP27X-DT DUSP2 WNT10B SYDE2 SLC39A4 RAB4A ZNF529 ADAT1 TEX261 SC5D TBC1D8B SDC1 ZNF114 GPS1 SERHL ARHGAP39 ZNF205
ZNF670-ZNF695 SYS1-DBNDD2 PNPLA3 TTC3P1 TESK2 TBC1D10A ZNF706 IDH2 SURF6 VCL ZNF91 PITPNM2 BLVRA SEPTIN11 RPP25 PROSER2 OCRL RAP1GAP2 TRMT61A CBR1 KIF13A ATG101 ZNF233 NSDHL
